# sarcoplasmic reticulum

Organism: Drosophila melanogaster
Source: Gene Ontology annotations
Aspect: cellular component
Evidence codes: IBA biological aspect of ancestor; IDA direct assay; IEA electronic annotation; ISS sequence or structural similarity

A fine reticular network of membrane-limited elements that pervades the sarcoplasm of a muscle cell; continuous over large portions of the cell and with the nuclear envelope; that part of the endoplasmic reticulum specialized for calcium release, uptake and storage.

Genes annotated directly (9):
- Ca-Ma2d (Ca[2+] channel Muscle-specific alpha2/delta subunit): located in, IDA PMID:30093550
- CG33061 (uncharacterized protein): is active in, ISS
- CG4230 (uncharacterized protein): is active in, IBA
- CG4239 (uncharacterized protein): is active in, ISS
- CG9297 (uncharacterized protein): is active in, ISS PMID:39093699
- Itpr (Inositol 1,4,5,-trisphosphate receptor): is active in, IBA
- Nep4 (Neprilysin 4): located in, IDA PMID:22583317; IEA
- RyR (Ryanodine receptor): is active in, IBA
- SERCA (Sarco/endoplasmic reticulum Ca(2+)-ATPase): is active in, IDA PMID:15520268 | located in, ISS PMID:2148477

Further genes annotated to more specific terms (3):
- SclB (Sarcolamban B)
- SPoCk (Secretory Pathway Calcium atpase)
- SclA (Sarcolamban A)

Identifier: GO:0016529
Parent terms: is a endoplasmic reticulum; part of sarcoplasm
Child terms with annotated genes: sarcoplasmic reticulum membrane (7)
